Organism: Homo sapiens
Source: Harmonizome dataset Pathway Commons Protein-Protein Interactions
Set type: interacting protein
Association: protein-protein associations from low-throughput or high-throughput protein-protein interaction data
Measurement: association by data aggregation

Genes (7):
- SMAD5 (SMAD family member 5)
- VDR (vitamin D receptor)
- ATM (ATM serine/threonine kinase)
- SMAD3 (SMAD family member 3)
- SMAD9 (SMAD family member 9)
- SMAD7 (SMAD family member 7)
- SKIL (SKI like proto-oncogene)

Set: CXXC5
CXXC finger protein 5.  (NCBI Entrez Gene Database, 51523)
Link: http://www.ncbi.nlm.nih.gov/gene/51523
